THAP5 (THAP domain containing 5)
Homo sapiens, ChEA3 tissue library, circulatory

Content: genes co-expressed with the factor in samples of this tissue

Co-expressed genes (300):
KRABD5, ZNF382, ZNF566, DNAL1, ZNF891, ZNF568, ZNF626, CA5B, FAM227A, ZNF383, THAP6, ABRAXAS1, GPALPP1, ZNF493, PIAS2, LYRM7, ALG11, ZNF611, CARF, KIF6, RP11-307A17.2, ZNF829, ZNF674, TYW5, FBXL20,
PTBP2, ARIH1, SLC35A3, PAPOLG, KLHL33, CTCFL, MCF2L2, NAPG, NPFFR1, FRRS1L, SAG, ZNF546, STXBP4, MDM4, TMEM67, ZNF844, RUFY2, ZNF440, PGGT1B, SAR1B, TCEANC2, ZNF273, DCAF16, PGBD4, SLC4A5,
ZNF37BP, SCAND2P, C5AR2, ADCY2, N4BP2, ALG10B, ADGRF1, GK5, ASB3, POLK, MRPL42, RC3H1, ZNF234, VPS36, ZNF555, KCNA7, FAM221A, SUZ12P1, TMEM161B, GTF2IRD2, HLA-DQA1, DMAC2L, ZNF506, NANOG, EFCAB6,
TTC39B, TRIM38, ZNF347, ZNF660, GABPB2, FZD3, ETNK1, CCDC66, KIR3DX1, TLCD2, TMEM116, ZNF570, CNOT2, GPLD1, WDR31, TOGARAM2, AP4S1, ZNF8, DCUN1D1, ZNG1A, TNRC6B, MTX3, ATXN3, TERF1, ZNF527,
TRMT9B, RPS6KA5, SLC35E3, LRRC74B, TMEM106B, INPP5B, EPM2AIP1, GTPBP10, AGO3, ASPA, CATSPER2, METTL21A, WFDC1, SLC14A2, ZNF141, SLC24A4, ZNF667, ZNF431, SLC25A16, NHLRC3, E2F5, PPM1A, SLC30A4, ZNF529, SRGAP3,
ZFP82, ATRX, ZNF713, MAP3K13, SPPL2A, CTC-281F24.3, ZNF224, SCAI, ZNF665, SMAD4, PLEKHA5, PTGR2, FNIP1, EMSY, PCBD2, ZNF791, TRIM13, ZNF605, GREB1, ACSBG1, CTD-2026D20.3, CYP4F8, CDKL5, HACE1, WHAMMP3,
PIK3C3, ZNF562, TLK1, ZNF556, ZNF621, AC156455.2, ZNF780A, RO60, CCDC30, AMY2B, TMEM168, GPR83, UBE2W, CEP57L1, XIAP, LRRC37BP1, ANGEL2, CNTLN, USF3, RP11-111M22.2, CFAP97D1, ZNF765, PDE6A, EXOSC6, ZBTB25,
RGMA, RP11-455G16.1, SLC30A2, BRAF, RPP14, RP11-386I23.1, EPS15, NCOA1, C15orf40, DLEU1, CA5A, PATL2, RGR, SPN, PRDM7, ZNF345, SEPTIN14, ZNF788P, ZDHHC17, TMEM236, MMS22L, OPRD1, DTWD2, LRRC57, SPIB,
ZBTB20, KRR1, BBIP1, DBT, C4orf36, NAPB, TRAPPC6B, LCLAT1, GLB1L3, KCNJ5, MGAT4C, SLC27A5, ZFAND4, ZNF200, CD38, SPOPL, SHISAL2A, TRAPPC2, ZNF101, CFAP68, ERBIN, HCAR1, PYGO1, CROCCP3, TCEANC,
ZNF548, ZNF419, INO80D, EEF1AKMT2, PTEN, ZNF780B, KCNMB1, MYSM1, GVQW1, LIN7C, FOXL2NB, ELF2, MBTD1, MRPS17P1, ZKSCAN3, CTD-2311M21.2, FOXN2, CHRNA7, GDAP2, MORC3, ATP1B2, SNX27, RNASEH2B, IL15, FOXP1,
KCNV1, FAM76B, RAB21, DNAJB14, NIBAN3, RBM12B, MTO1, GOLM2, SACK1F, RYR3, UGT1A1, KIN, CTDSPL2, SCIN, PPM1B, SSBP2, ZNF70, FBXO24, EML6, ZNF708, SEC14L6, ZNF969P, SFXN2, CREB1, KANSL1L,
ZNF766, ZBP1, IYD, PTCHD1, GPR85, TRIM73, SIKE1, ZNF826P, TRMT10B, GPR155, UBXN2B, TUT4, ZNF91, ZNF793, CSMD3, PUS7L, ZNF587, BCLAF3, GIPR, FMR1, OPRM1, ZNF675, FBXL4, ZNF774, FBXO48
